# abdominal 2 dorsal adult muscle precursor cell

Organism: Drosophila melanogaster
Source: FlyBase phenotype annotations (phenotypic class, or the anatomical structure affected)

Any abdominal dorsal adult muscle precursor cell (FBbt:00003235) that is part of some abdominal segment 2 (FBbt:00000023).

Genes whose perturbation gives this phenotype (1):
- numb (numb): numb<1> PMID:9428422

Identifier: FBbt:00003237
Synonyms: dorsal adult muscle precursor cluster abdominal 2
Parent terms: is a abdominal dorsal adult muscle precursor cell; part of abdominal segment 2
